Organism: Xenopus laevis
Source: Gene Ontology annotations
Aspect: biological process
Evidence codes: ISS sequence or structural similarity

Genes annotated directly (1):
- nudt19.L (nudix hydrolase 19 L homeolog): acts upstream of or within, ISS

GO term: medium-chain fatty-acyl-CoA catabolic process
The chemical reactions and pathways resulting in the breakdown of medium-chain fatty-acyl-CoAs, any derivative of coenzyme A in which the sulfhydryl group is in a thioester linkage with a medium-chain fatty-acyl group. A medium-chain fatty acid has an aliphatic tail containing 6 to 12 carbons.
Identifier: GO:0036114
Synonyms: medium-chain fatty-acyl-CoA breakdown; medium-chain fatty-acyl-CoA catabolism; medium-chain fatty-acyl-CoA degradation
Parent terms: is a medium-chain fatty-acyl-CoA metabolic process; is a fatty-acyl-CoA catabolic process
